Organism: Rattus norvegicus
Source: Gene Ontology annotations
Aspect: molecular function
Evidence codes: IDA direct assay; IEA electronic annotation; ISO sequence orthology

Genes annotated directly (1):
- Aplnr (apelin receptor): enables, IDA PMID:22810587; IEA; ISO

GO term: mechanoreceptor activity
Combining with a mechanical force and transmitting the signal from one side of the membrane to the other to initiate a change in cell activity or state as part of signal transduction.
Identifier: GO:0140897
Parent terms: is a transmembrane signaling receptor activity
